# neurodevelopmental disorder with speech delay and variable ocular anomalies

Organism: Homo sapiens
Source: GenCC gene-disease validity submissions

Genes (1):
- THUMPD1 (THUMP domain 1 NAT10 acetyltransferase adaptor): moderate (autosomal recessive, Ambry Genetics); strong (autosomal recessive, Labcorp Genetics (formerly Invitae)) PMID:35196516; strong (autosomal recessive, PanelApp Australia); moderate (autosomal recessive, G2P) PMID:35196516

Identifier: MONDO:0859272
